GO term: apical part of cell
Species: Bos taurus
Database: Gene Ontology annotations
Description: The region of a polarized cell that forms a tip or is distal to a base. For example, in a polarized epithelial cell, the apical region has an exposed surface and lies opposite to the basal lamina that separates the epithelium from other tissue.
Identifier: GO:0045177
Synonyms: apical region of cell
Parent terms: is a cellular anatomical structure
Child terms with annotated genes: brush border (56); apical plasma membrane (300); apical cytoplasm (2); basal body patch (1)
Aspect: cellular component
Evidence codes: IBA biological aspect of ancestor; IDA direct assay; IEA electronic annotation; ISS sequence or structural similarity

Genes annotated directly (11):
- CRB2 (crumbs cell polarity complex component 2): is active in, IEA
- AQP1 (aquaporin 1): located in, ISS
- KCNQ1 (potassium voltage-gated channel subfamily Q member 1): is active in, IEA
- CDH2 (cadherin 2): is active in, IBA
- EMP2 (epithelial membrane protein 2): located in, ISS
- DSC1 (desmocollin 1): is active in, IBA
- DPEP1 (dipeptidase 1): located in, ISS
- RDX (radixin): is active in, IBA
- PLAUR (plasminogen activator, urokinase receptor): located in, IDA (part of epithelial cell) PMID:24981429
- EZR (ezrin): is active in, IBA | located in, ISS
- CRB1 (crumbs cell polarity complex component 1): is active in, IEA

Genes annotated directly: located in, IEA (44):
A0AAF6YHR7, ABCB11, ACTG1, AMN, AQP8, ARHGEF18, ATP6V0A4, BYSL, CETN2, CHL1, CLCN5, CLIC4, CUBN, DVL2, DYNC2H1, EDAR, ENPEP, FAP, FAT4, FZD6, JAG1, LDLR, LGMN, LRP2, MGAM,
MYL12B, NEDD1, NF2, NHERF1, NHERF4, NUMB, PCM1, PDZK1, PRKCI, PTCH1, REN, SI, SLC1A1, SLC4A9, SLC7A11, TUBG1, UMOD, USH1C, VASH1

Genes annotated directly: is active in, IBA | located in, IEA (4):
- MSN (moesin)
- CA2 (carbonic anhydrase 2)
- SVBP (small vasohibin binding protein)
- EPB41L4B (erythrocyte membrane protein band 4.1 like 4B)

Further genes annotated to more specific terms (297):
A0AAA9SKU8 A0AAA9TJD5 A0AAA9TZ11 A0AAA9U0R7 ABCB1 ABCB4 ABCB5 ABCC11 ABCC2 ABCC4 ABCC5 ABCG2 ABCG5 ABCG8 ACE2 ACTB ACTN3 ADAM17 ADCY8 ADD3 ADGRG2 ADRB2 AGER AKR1A1 AMOTL2
ANO1 ANXA1 ANXA4 AQP2 AQP5 ASIC5 ATP1B1 ATP1B2 ATP1B3 ATP2B2 ATP4A ATP4B ATP6V0D2 ATP6V1B1 ATP6V1B2 ATP6V1E1 ATP6V1G1 ATP8B1 B4GALT1 CAPZB CBLIF CD300LG CD36 CD44 CDC50A
CDHR2 CFAP126 CFTR CIB1 CIB2 CIB3 CLDN1 CLDN25 CLDND1 CLIC5 CLTRN CMTM8 CORO2A CPO CRB3 CTSB CTSK CTSV CYBRD1 DCXR DLG1 DLL1 DNAAF11 DNM1L DPEP2
DPEP3 DPP4 DRAM2 DRD5 DSTYK DUOX1 DUOX2 DUOXA1 DUOXA2 E1BHC0 ECRG4 ENPP3 EPCAM EPS8 ERBB2 F6QSX2 FLII FN1 FOLR1 FXYD1 FZD3 G3MYK6 GABRP GJA1 GNA12
GNA13 GP2 GPR143 HAX1 HYAL2 IGSF5 IL10RA IL6R IQGAP1 KCNK1 KCNMA1 LCT LCTL LIMA1 LOC100299180 LOC100337076 LOC100847574 LOC100848700 LOC101906567 LOC107131247 LOC112441507 LOC506670 LOC509854 LOC515333 LOC518422
LOC518526 LOC520016 LOC521568 LOC528412 LOC617833 LOC618737 LOC784768 MAL MAL2 MIP MLC1 MME MPDZ MPP3 MUC1 MYH14 MYL6 MYO1A MYO1D MYO6 MYO7A MYO7B NEDD4L NHERF2 NOD1
NOTCH1 OCEL1 OSMR OTOA OTOG P2RX2 PALS1 PARD3 PARD6A PARD6B PATJ PDZK1IP1 PKHD1 PLB1 PLD1 PLD2 PLET1 PLLP PLPP1 PLS1 PODXL PRKG2 PROM1 PROM2 PTPRH
PTPRO PTPRQ RAB18 RAB27B RALGDS RAPGEF2 RAPGEF6 RHCG RIPOR2 S100G SCNN1A SCNN1B SCNN1G SEPTIN7 SHROOM2 SHROOM4 SLC10A2 SLC12A1 SLC12A2 SLC12A3 SLC12A4 SLC12A8 SLC12A9 SLC13A2 SLC15A1
SLC15A2 SLC16A1 SLC16A2 SLC16A3 SLC16A8 SLC17A1 SLC17A2 SLC17A3 SLC17A4 SLC17A5 SLC19A1 SLC1A5 SLC20A2 SLC22A1 SLC22A11 SLC22A12 SLC22A2 SLC22A3 SLC22A4 SLC22A7 SLC22A8 SLC23A2 SLC24A4 SLC26A11 SLC26A2
SLC26A4 SLC26A7 SLC28A3 SLC29A1 SLC29A2 SLC29A4 SLC2A1 SLC2A13 SLC2A2 SLC2A5 SLC2A9 SLC30A6 SLC31A1 SLC34A1 SLC34A2 SLC34A3 SLC39A14 SLC39A3 SLC39A4 SLC39A8 SLC3A1 SLC43A1 SLC44A4 SLC46A1 SLC47A1
SLC4A10 SLC4A11 SLC4A2 SLC4A7 SLC4A8 SLC5A1 SLC5A10 SLC5A11 SLC5A12 SLC5A3 SLC5A6 SLC5A9 SLC67A1 SLC6A19 SLC6A20 SLC6A4 SLC6A6 SLC6A8 SLC75A1 SLC7A1 SLC7A9 SLC9A1 SLC9A2 SLC9A3 SLC9A4
SLC9B2 SLCO2B1 SLCO3A1 SOAT2 SPEF1 STK26 STX3 STXBP2 STXBP3 THY1 TLR9 TMEM174 TNIK TRPM6 TRPV5 UPK1A UPK1B UPK2 UPK3A USH2A VANGL2 ZMYND10
